# AIB

Organism: Caenorhabditis elegans
Source: WormBase anatomy annotations
Further genes annotated only to more specific terms: 415

Neuron class of two interneurons with cell bodies situated in the lateral ganglia.

Genes expressed here: enriched, WBPaper00061651 (70):
acc-1 akap-1 aptf-1 B0563.6 C09G5.13 C24D10.49 cab-1 D2023.3 eat-4 egl-21 egl-3 exp-2 F36D4.4 F36G3.3 F44E5.4 F44E5.5 F46A8.13 F58H1.7 fox-1 gar-2 glb-18 gopc-1 his-37 homt-1 hot-3
hsp-16.2 hsp-70 ida-1 K02F2.5 kin-1 kvs-2 lgc-47 lgc-57 lim-7 lntl-1 mab-21 msa-1 nlp-11 nlp-15 nlp-18 nlp-21 nlp-40 nlp-61 nra-1 nssp-64 nssp-79 pdf-1 pgal-1 pghm-1 R12G8.1
rskn-1 sbt-1 snet-1 snt-4 srsx-17 ssr-2 T05E11.9 T27A10.2 tab-1 tent-5 tpan-1 W02C12.2 Y17D7B.4 Y41C4A.17 Y43F8B.2 Y55B1BR.6 ZC443.4 zig-5 ZK380.6 ZK54.3

Identifier: WBbt:0006813
Parent terms: is a interneuron
Child terms with annotated genes: AIBR (334); AIBL (471)
